Organism: Drosophila melanogaster
Source: FlyEnrichr library GO Biological Process 2018
Set type: genes annotated to a Gene Ontology biological process

Genes (61):
- Abi (Abelson interacting protein)
- Actbeta (Activin-beta)
- Alk (Anaplastic lymphoma kinase)
- Atg17 (Autophagy-related 17)
- babo (baboon)
- btl (breathless)
- Cad96Ca (Cadherin 96Ca)
- Cdc42 (Cell division cycle 42)
- CDK2AP1 (CDK2-associated protein 1)
- CG10702 (uncharacterized protein)
- CG16903 (uncharacterized protein)
- CG3277 (uncharacterized protein)
- chif (chiffon)
- CycC (Cyclin C)
- CycH (Cyclin H)
- CycK (Cyclin K)
- CycT (Cyclin T)
- Dap160 (Dynamin associated protein 160)
- daw (dawdle)
- dnt (doughnut on 2)
- DopEcR (Dopamine/Ecdysteroid receptor)
- dpp (decapentaplegic)
- drk (downstream of receptor kinase)
- drl (derailed)
- Drl-2 (Derailed 2)
- Egfr (Epidermal growth factor receptor)
- Eph (Eph receptor tyrosine kinase)
- fry (furry)
- gbb (glass bottom boat)
- gig (gigas)
- gnu (giant nuclei)
- htl (heartless)
- InR (Insulin-like receptor)
- jeb (jelly belly)
- koko (kokopelli)
- lic (licorne)
- Lk6 (Lk6 kinase)
- mav (maverick)
- Mekk1 (Mekk1)
- Mer (Merlin)
- Mos (Mos oncogene)
- myo (myoglianin)
- Nf-YB (Nuclear factor Y-box B)
- Nrk (Neurospecific receptor kinase)
- p38b (p38b MAP kinase)
- Pvf1 (PDGF- and VEGF-related factor 1)
- Pvr (PDGF- and VEGF-receptor related)
- Rack1 (Receptor of activated protein kinase C 1)
- raptor (raptor)
- Ras85D (Ras oncogene at 85D)
- Ror (Ror)
- scw (screw)
- sev (sevenless)
- Sin1 (SAPK-interacting protein 1)
- Slik (Sterile20-like kinase)
- Src64B (Src oncogene at 64B)
- Tctp (Translationally controlled tumor protein)
- Tie (Tie-like receptor tyrosine kinase)
- mTor (mechanistic Target of rapamycin)
- tor (torso)
- Trl (Trithorax-like)

Gene list: positive regulation of protein phosphorylation (GO:0001934)
